Organism: Rattus norvegicus
Source: Gene Ontology annotations
Aspect: molecular function
Evidence codes: IDA direct assay; IEA electronic annotation; IPI physical interaction; ISO sequence orthology

Genes annotated directly (4):
- Strn (striatin): enables, ISO
- Lef1 (lymphoid enhancer binding factor 1): enables, ISO
- Chd8 (chromodomain helicase DNA binding protein 8): enables, IPI with Ctnnb1 PMID:10921920
- Axin1 (axin 1): enables, IDA PMID:9482734

Genes annotated directly: enables, IEA; ISO (5):
- Cnot1 (CCR4-NOT transcription complex, subunit 1)
- Ctnnbip1 (catenin, beta-interacting protein 1)
- Strn3 (striatin 3)
- Strn4 (striatin 4)
- Tcf7l2 (transcription factor 7 like 2)

GO term: armadillo repeat domain binding
Binding to an armadillo repeat domain, an approximately 40 amino acid long tandemly repeated sequence motif first identified in the Drosophila segment polarity protein armadillo. Arm-repeat proteins are involved in various processes, including intracellular signaling and cytoskeletal regulation.
Identifier: GO:0070016
Synonyms: Arm repeat domain binding; armadillo domain binding; armadillo repeat binding
Parent terms: is a protein domain specific binding
